spondyloepiphyseal dysplasia Kondo-Fu type
Xenopus tropicalis, Alliance of Genome Resources disease annotations

A spondyloepiphyseal dysplasia that has material basis in homozygous or compound heterozygous mutation in the MBTPS1 gene on chromosome 16q23.3-q24.1.

Identifier: DOID:0112283
Synonyms: MBTPS1-RELATED CONDITION; SEDKF; SED with elevated blood lysosomal enzymes
Parent terms: is a autosomal recessive disease; is a spondyloepiphyseal dysplasia
Evidence codes: IEA electronic annotation

Associated genes (1):
- mbtps1 (membrane bound transcription factor peptidase, site 1): implicated via orthology, IEA based on MBTPS1 (Hsa)
